Structure: ABarppaa
Species: Caenorhabditis elegans
Database: WormBase anatomy annotations
Description: embryonic cell
Identifier: WBbt:0006465
Parent terms: is a embryonic cell

Genes expressed here (4):
- hlh-2 (Helix-loop-helix protein hlh-2): WBPaper00002826
- hcp-3 (Histone H3-like centromeric protein hcp-3): uncertain, WBPaper00005281
- egl-18 (Putative transcription factor egl-18): WBPaper00004833
- elt-6 (Transcription factor elt-6): WBPaper00040986; WBPaper00004833

Genes expressed here: WBPaper00040986 (30):
- aptf-4 (Transcription factor aptf-4)
- attf-2 (AT hook Transcription Factor family)
- B0310.2 (C2H2-type domain-containing protein;Putative zinc finger protein B0310.2)
- ceh-21 (Homeobox protein ceh-21)
- ceh-43 (Homeobox domain-containing protein;Homeobox protein ceh-43)
- cnd-1 (Neurogenic differentiation factor 1)
- dhhc-10 (Palmitoyltransferase)
- egl-27 (Egg-laying defective protein 27;GATA-type domain-containing protein)
- egl-5 (Homeobox protein egl-5)
- eor-1 (C2H2-type domain-containing protein;Zinc finger protein)
- F16B12.6 (DUF7747 domain-containing protein)
- hmg-1.2 (High mobility group protein 1.2)
- isw-1 (Chromatin-remodeling complex ATPase chain isw-1)
- lin-13 (Zinc finger protein lin-13)
- lsy-27 (Zinc finger protein lsy-27)
- mep-1 (MOG interacting and ectopic P-granules protein 1)
- mml-1 (BHLH domain-containing protein;Protein WBSCR14 homolog)
- moe-3 (CCCH-type zinc finger protein moe-3)
- myrf-2 (Myelin regulatory factor homolog 2, N-terminal)
- nhr-23 (Nuclear hormone receptor family member nhr-23)
- nhr-25 (Nuclear hormone receptor family member nhr-25)
- sdc-2 (Sex determination and dosage compensation protein sdc-2)
- sdz-38 (C2H2-type domain-containing protein)
- skr-8 (Skp1-related protein)
- swsn-7 (ARID domain-containing protein;SWI/SNF chromatin remodeling complex subunit swsn-7)
- tbx-11 (Putative T-box protein 11)
- tbx-37 (T-box protein 37)
- tbx-9 (T-box transcription factor tbx-9)
- tlp-1 (Zinc finger protein tlp-1)
- ZK185.1 (C2H2-type domain-containing protein;Coiled-coil domain-containing protein 52)
